increased adenoma incidence
Mus musculus, Mouse Genome Informatics, Mammalian Phenotype annotations of single-gene genotypes

greater than the expected number of a benign epithelial neoplasm with a glandular organization, occurring in a specific population in a given time period; this tumor type usually does not invade or infiltrate surrounding tissue but may remain a benign tumor or progress to malignancy

Identifier: MP:0010383
Parent terms: is a increased classified tumor incidence; is a abnormal adenoma incidence
Child terms with annotated genes: increased pituitary adenoma incidence (15); increased lung adenoma incidence (33); increased intestinal adenoma incidence (25); increased liver adenoma incidence (20); increased parathyroid adenoma incidence (2); increased thyroid adenoma incidence (5); increased pancreas adenoma incidence (6); increased adrenal gland adenoma incidence (1); increased sebaceous gland adenoma incidence (2); increased Harderian gland adenoma incidence (4); increased ovary adenoma incidence (2); increased cystadenoma incidence (3)

Genes whose perturbation gives this phenotype (24):
- Ssbp2 (single-stranded DNA binding protein 2): Ssbp2<tm1Lana>/Ssbp2<tm1Lana> PMID:20348955
- Exo1 (exonuclease 1): Exo1<tm2Wed>/Exo1<tm2Wed> PMID:23754438; Exo1<tm3.1Wed>/Exo1<tm3.1Wed> PMID:23754438
- Kcne2 (potassium voltage-gated channel, Isk-related subfamily, gene 2): Kcne2<tm1a(EUCOMM)Wtsi>/Kcne2<tm1a(EUCOMM)Wtsi> PMID:25127743
- Apc (APC, WNT signaling pathway regulator): Apc<tm1.1Alew>/Apc<+> PMID:22009253; Apc<tm2.1Alew>/Apc<+> PMID:22009253
- Sptbn1 (spectrin beta, non-erythrocytic 1): Sptbn1<tm1Mish>/Sptbn1<+> PMID:20739274
- Atm (ataxia telangiectasia mutated): Atm<tm1Mfl>/Atm<+> PMID:12195425
- Fancf (Fanconi anemia, complementation group F): Fancf<tm1Nki>/Fancf<tm1Nki> PMID:21915857
- Tff1 (trefoil factor 1): Tff1<tm1Mrio>/Tff1<tm1Mrio> PMID:8824193
- Pole (polymerase (DNA directed), epsilon): Pole<tm1.1Bdp>/Pole<tm1.1Bdp> PMID:19805137
- Trp53 (transformation related protein 53): Trp53<tm1Tyj>/Trp53<+> PMID:11696456
- Mlh1 (mutL homolog 1): Mlh1<tm1Rak>/Mlh1<tm1Rak> PMID:10096563
- Dclre1a (DNA cross-link repair 1A): Dclre1a<tm1Rleg>/Dclre1a<tm1Rleg> PMID:16260620
- Prdx1 (peroxiredoxin 1): Prdx1<tm1Rave>/Prdx1<tm1Rave> PMID:12891360
- Tsc2 (TSC complex subunit 2): Tsc2<tm1.2Mjg>/Tsc2<+> PMID:17245776
- Mus81 (MUS81 structure-specific endonuclease subunit): Mus81<tm1Raz>/Mus81<+> PMID:15205536
- Errfi1 (ERBB receptor feedback inhibitor 1): Errfi1<tm1Kln>/Errfi1<tm1Kln> PMID:16648858
- Rassf1 (Ras association (RalGDS/AF-6) domain family member 1): Rassf1<tm1.2Brd>/Rassf1<tm1.2Brd> PMID:16135822
- Mcm9 (minichromosome maintenance 9 homologous recombination repair factor): Mcm9<Gt(AW0655)Wtsi>/Mcm9<Gt(AW0655)Wtsi> PMID:21987787
- Kitl (kit ligand): Kitl<Sl-17H>/Kitl<Sl-17H> PMID:1383087
- Stk11 (serine/threonine kinase 11): Stk11<tm1.1Jish>/Stk11<+> PMID:12060709
- Il6st (interleukin 6 signal transducer): Il6st<tm1Ern>/Il6st<tm1Ern> PMID:12219085
- Tom1l2 (target of myb1-like 2 (chicken)): Tom1l2<Gt(XG909)Byg>/Tom1l2<Gt(XG909)Byg> PMID:18343975
- Fancd2 (Fanconi anemia, complementation group D2): Fancd2<tm1Hou>/Fancd2<tm1Hou> PMID:12893777; Fancd2<Gt(OST57859)Lex>/Fancd2<Gt(OST57859)Lex> PMID:19217432
- Brip1 (BRCA1 interacting protein C-terminal helicase 1): Brip1<Gt(RRI409)Byg>/Brip1<Gt(RRI409)Byg> PMID:26637282

Further genes annotated to more specific terms (86):
Ahr, Aip, B3gnt6, Becn1, Bhlha15, Bhmt, Braf, Btg3, Bub1b, Cbx7, Ccdc80, Ccndbp1, Cdc73, Cdk5rap2, Cdkn1a, Cdkn1b, Cdkn2c, Cdx2, Cep57, Ctnnb1, Cul9, Dcc, Dnai7, Drd2, Entpd5,
F3, Fah, Fen1, Foxo3, Fpr2, Gcgr, Gprc5a, Gtf2ird1, Helq, Ing2, Klf14, Kras, Lzts1, Mcm8, Men1, Msh2, Msh6, Nbn, Nkx2-9, Nr1h4, Nuak2, Nudt1, Ogg1, Pax6, Pcsk2,
Pex1, Pinx1, Pms2, Pold1, Pomc, Ppard, Ppp2r1a, Prdm2, Prl, Pten, Ptprt, Rad50, Rb1, Ret, Rgsc1033, Rint1, Sav1, Scrib, Slc33a1, Smad4, Smad9, Tbrg1, Tcf7, Thrb, Tlr2,
Tmigd1, Tnk1, Tpx2, Trim24, Trp53inp1, Trp63, Trp73, Tsc1, Usp44, Xpa, Xpc
